Abnormal Lung Interstitium Morphology MP:0002276
Mus musculus, Enrichr library MGI Mammalian Phenotype Level 4 2024

Set type: genes associated with a phenotype
Resource: http://www.informatics.jax.org/

Genes (19):
Wnt5a, Errfi1, Plxnd1, Cyld, Hyal3, Wfdc2, Zmynd10, Cebpa, Sharpin, Crebbp, Lyz1, Egfr, Sftpc, Pthlh, Fbln1, Stk40, Bloc1s6, Ctcf, Hat1
